Gene set: TGIF1
Organism: Homo sapiens
Source: Harmonizome dataset JASPAR Predicted Human Transcription Factor Targets 2025
Set type: transcription factor
Association: target gene-transcription factor associations predicted using known transcription factor binding site motifs
Measurement: association by computational motif search
TGFB-induced factor homeobox 1. The protein encoded by this gene is a member of the three-amino acid loop extension (TALE) superclass of atypical homeodomains. TALE homeobox proteins are highly conserved transcription regulators. This particular homeodomain binds to a previously characterized retinoid X receptor responsive element from the cellular retinol-binding protein II promoter. In addition to its role in inhibiting 9-cis-retinoic acid-dependent RXR alpha transcription activation of the retinoic acid responsive element, the protein is an active transcriptional co-repressor of SMAD2 and may participate in the transmission of nuclear signals during development and in the adult. Mutations in this gene are associated with holoprosencephaly type 4, which is a structural anomaly of the brain. Alternative splicing has been observed at this locus and multiple splice variants encoding distinct isoforms are described. [provided by RefSeq, Jul 2013] (NCBI Entrez Gene Database, 7050)
Link: https://ncbi.nlm.nih.gov/gene/7050

Genes (2500):
SLC39A13-AS1, H4C15, H3C7, ZNF701, IL3RA, PRR5L, LDLRAD1, PRR20E, PSG8, ROPN1, LGALS3, THOC3, PNKD, ST6GALNAC6, KRTAP10-6, GRK1, GALP, CDK5R1, TCF7L2, ARTN, GUCA1ANB-GUCA1A, FAM209A, SLC25A31, BPNT1, STK4,
VPS11, SULT1C4, OR1J1, KRTAP10-1, IQCF5, TNFRSF19, ANO5, RAB17, SLC38A1, TRIM75, TRAPPC2L, MEA1, MPC1L, VCL, KRTAP10-2, BOLA2B, RNASE12, POLR2J3, PGAP1, TRPV2, SPSB1, FBF1, TBC1D19, TLR9, ZBP1,
GCNT3, METAP1, MPG, H2BC4, CCRL2, FCRLB, OR10G6, MYOC, CRIPT, CTNNA2, GALNT15, TXNL1, CIMIP2C, DAND5, POLR1A, KRTAP16-1, TMEM225, SERPINB7, PMPCB, BBC3, KCNH8, ZNF852, SLC4A2, OPN1MW3, COLEC12,
LCN2, SLN, ATF5, IL9R, P2RY4, ANKRD44, OR5L1, GPR52, KLC3, CBY2, TSKU, SCRG1, NBPF19, OGFR, POU6F2, OR13C2, LINC02762, GPR151, DMBT1, HMGB3, EPAS1, BABAM2, BGN, ZKSCAN2, CHMP4B,
OR8G3, RAB6D, JADE1, UGT3A2, ZNF615, PRR23D2, TMEM71, ZG16, TOR4A, CAV3, LZTS1, CLN3, EDN3, LYZL6, REXO2, KRT82, SMTNL1, SLC4A1, KRT84, ADH7, NDUFA1, RNF113A, SELPLG, BLVRB, CCDC89,
SASH3, TXNDC15, TMED7-TICAM2, EIF5AL1, NCR1, RNF138, TRIM10, STX7, GRM7, TIMM22, ASB14, PRSS23, PLCG2, LRRC31, HEATR5B, GPATCH11, TACR1, PLSCR5, ANKRD35, OR10H4, MAGEB17, PNPLA7, DCDC2B, ACOT2, ZNF79,
MAL2, PSG7, KRTAP11-1, DOK3, KCNAB2, G0S2, CAMSAP2, DUSP13B, LDHAL6A, ITPRIPL1, ADGRG1, ADIPOQ, NLRP8, ACER1, TEX44, ATP23, SLC7A11, ZNF358, RORA, PVRIG, OR8G5, PPAN-P2RY11, CDH19, KRTAP10-5, IQCF2,
TSFM, TMEM244, LACTBL1, ACOX2, HNF1A, PVALEF, LYZ, PLA2G2F, MYF6, KRTAP10-3, OR6S1, STYXL2, ST6GALNAC2, SELENOP, GAS2L1, PADI1, SGIP1, SH3BP5, ANXA8L1, NUDT1, MRM2, CHORDC1, RNASEL, TNFRSF17, LIMK2,
IRF7, PPY, POLR1H, NOMO2, REELD1, FOLR2, CHURC1-FNTB, MMP12, DAW1, VDAC2, CNTN2, ACTR2, IL2RB, OR4B1, METAP2, KCNF1, OR2T7, MYOT, ATG3, OR2L13, SBDS, GLYR1, TNNI3, ADM5, SPACA5B,
MX2, OPALIN, URAD, ALDH1A2, UFSP2, CFAP96, MRPL45, EPX, UBIAD1, CCDC33, CA4, PCGF5, FOXP3, PDCD6IP, STON1-GTF2A1L, ZNF479, CHGA, OR5M10, SLC4A3, IL36RN, IGLL1, WDR5, PRDX4, OR6X1, TTC13,
S100A8, DCP2, SUV39H1, FDXACB1, SMARCB1, CYGB, ACP5, CCDC183, ZNF730, NOL6, VILL, HSD3B1, ANKS3, DNAAF8, DCD, KRTAP2-3, TYRP1, IKZF4, GLI3, PROC, DHX8, LYSMD2, TMOD2, CRYZ, TYW3,
CCDC32, ADAMTSL2, OR13C5, MAGEC1, RBM45, HRNR, TRPV1, CALHM3, COX7B2, TBC1D26, SEPSECS, ANKRD37, MOGAT3, CEMIP2, GYPE, SLC6A7, SIK2, SYT12, CD300LD, BRMS1L, AKR1D1, C1QTNF9B, CR1L, TNFRSF1A, CENPS-CORT,
FAM120AOS, OR13C9, HSPA4L, SOAT2, LCE3B, TANK, LYZL1, CCDC27, ZNF160, NUP35, RAP1A, FAM181A, GUCA2B, DBH, LGI1, SEH1L, CFAP58, CUTC, AURKAIP1, RRP1B, RGL4, MAGT1, FAM50A, DEPDC5, HIP1R,
LINGO4, H2AC11, CAVIN2, OR52H1, TOM1, HAGHL, CDK5, OR4M2B, FERMT2, KIAA0232, FGG, GABRP, MSTN, SCNN1B, KLF9, EMC10, TAC4, OR13C4, TMPRSS11B, SEC24A, CDKL1, GPBP1L1, ADIG, TSHB, ZNF679,
CD5, APOF, OR5AK2, CACNG8, STK38L, OR52E1, CKM, SPINK9, GPHRA, MUC1, CLRN2, OR5M8, GHRH, VSIR, CYP3A7-CYP3A51P, RAD51D, OR2AE1, TOLLIP, FLT3LG, DIRAS2, PICK1, SLURP1, CD244, GRIN3B, NCOA4,
CAPN10, LPP, NANP, ZNF74, RNF13, KBTBD8, VPS54, SPIC, GABRR1, ARHGAP25, FOCAD, NAPSA, FAHD2A, SOHLH1, PXDNL, SAA2, ZACN, TRIM55, AKAP1, AMY1A, BANK1, NCKAP1L, SHD, VWA5B1, EFCAB12,
IL5RA, GPATCH1, NXPH4, TTC38, OR6J1, FN3KRP, CCZ1B, GLT8D2, HCFC2, LIN7B, KCTD2, GIGYF2, ARHGEF6, PDYN, ITGA6, GPR142, SLC38A3, RCBTB2, ANGPT1, MPEG1, PSG9, PSG11, DUSP13A, ST3GAL5, SLC25A22,
ACTG1, LRRTM4, IGSF8, NUP85, VNN1, LINC02268, MRPL43, OR6C76, ABHD4, TMEM236, HSH2D, CNTLN, MYLK2, AQP8, PXYLP1, KRABD1, DCANP1, CTRL, TSPAN16, GH2, LIPK, NIPAL1, APOBR, RAET1E, MLIP,
PPP1R1B, LIM2, TLDC2, RPL3L, KAT2A, CYP3A4, SEC16B, GJB7, SPATA7, TINAGL1, DHRS7, ARHGEF38, GPR32, MAST3, GALNT14, PLA2G4F, DGAT2, P2RY13, CLEC6A, ZFHX3, PRSS50, CNGB3, UXT, LMBRD2, TAAR5,
SAMD7, RORB, OR2C1, LCE1B, SSR3, EHBP1, DEFB105A, GPRASP2, BEST4, UBL5, IFT122, GML, SBSPON, USP17L22, USP17L20, TIPE2, STK17B, CLN5, PRR23A, RANBP3L, OR10S1, SLC10A5, PABIR3, IFI27, MATR3,
TSPYL4, GUCY2D, LTB4R2, SLC47A2, SFTA2, ATP13A3, SCART1, MZB1, CDK10, PI4K2B, TLE4, ATP10A, CPXCR1, AKR1C4, GGA2, PI15, C1QTNF4, TNN, SLC61A1, PTH1R, NDUFB1, STXBP1, SLC35F2, RAB39A, ATF4,
SLC5A8, NPIPB13, GZMM, CD300C, CCL3, FOXN1, LRRC52, LIPE, RIPOR1, RNF113B, WIPF2, PMP22, OR8B12, PPP6R2, SLC25A12, METAP1D, ASNS, CSRP1, PI4K2A, CEP20, SSH1, NLRX1, SPINK14, FFAR2, CD163L1,
RAB3GAP2, PFKFB1, FAM25G, GLYATL1B, SSBP4, PPT2, KRT5, ADRA1A, H2BC1, CHRNB1, AKR1B10, SDF4, UBA5, FMR1NB, PTP4A1, RGS4, SLX1A, SLX1B, RNFT1-DT, SLF2, CATSPERB, OR13F1, PARVB, DYSF, PUM2,
C1QB, OPRM1, CLEC17A, H2AC4, MFSD2B, FSHB, EFCAB10, PROP1, KLHL35, KCNMB1, FAM156B, SPRR1B, PTGES, FKBP14, ZP4, PRAP1, QTRT1, CYP21A2, TCP11L2, FAIM, ZNF394, ZNF273, RNF223, KLC1, ZNF329,
TMEM100, TP53RK, KLHL38, NAALAD2, EBLN2, TTLL10, EXOSC1, ZDHHC16, PLAC8, CBFA2T3, ADCK5, ZNG1A, CHST7, TMEM247, IRF2-DT, DR1, KLHL30, INSIG1, PRKD1, MEAK7, ELF5, NOMO3, NOMO1, ARK2C, OR2M4,
RAD51AP1, SECTM1, NDST1, CDR2L, GFRA1, LGALS16, TMEM101, ASL, MTPAP, GCG, PVR, ZNF705B, NEURL3, KRTAP19-3, NPEPL1, IL17F, NMT1, LRTM1, PGLYRP4, XCL1, BMPR1B, ZNF133, ZSWIM5, NBPF4, EEF1AKMT4-ECE2,
NAA20, KCNIP1, IARS1, SCARB1, NDUFB10, SLC24A4, APOM, DEFB104A, STX4, UGT2A1, DIPK2B, PLP1, ADPGK, ZNF81, SLC16A8, MMP7, DCAF6, REG3G, ERCC1, OR7G1, ITLN1, CD79A, ENDOU, DNAJC6, HTR3D,
PLPP6, KRTAP24-1, PCSK6, NLGN4X, CCDC28B, SPO11, CHADL, VPS52, RPS18, ARHGAP23, DNASE1L2, UNC93A, UNC5CL, ADAD2, OR52A5, KCNV2, TNMD, RNF2, APOBEC4, ATP6V0C, VWF, CTAGE8, COL6A2, CRHBP, NELFCD,
VIL1, CYP24A1, BLVRA, ATG10, ADTRP, FIGNL1, MRPL33, PPP1R36, PACRGL, PEX19, METTL17, ZNF132, GRWD1, COX7C, TMEM8B, IFT43, OR4D10, LDHB, IL9, MTMR9, PIN4, TSPAN13, ANP32D, ABCB4, AHSA1,
CSTL1, FAM163A, TRAPPC6B, LIN37, KCNK16, AKAP4, NANOS1, PLCD4, LAIR2, HGH1, PPM1M, RLIM, OR52E2, CPNE1, LNCOG, SPDYE14, TEKTIP1, SLA2, ZBTB3, PDE8B, CCDC9, RWDD1, DEFB121, ESRRB, CIMAP1C,
CCNY, KRTAP6-1, ENPP4, TTF2, FMO4, ZNG1C, PINX1, ENAM, DKK4, FOXF2, TMEM176A, PDCD6, ERGIC2, MCCD1, VHLL, WDTC1, ATXN7, REPS1, DIDO1, RASSF8, RCN1, FYCO1, PDE7B, OTOP2, USH1G,
SLC4A1AP, LYPD8, EIF3I, TMPRSS4, TBX19, GNPDA1, PLA2G12B, SFPQ, CPB1, LLGL1, ESR1, BCL7A, OXSR1, WDR88, G3BP2, SPDYE6, CDSN, MASP2, COX8A, TEX50, BPIFB1, SLC35H1, BEX3, LAIR1, MTHFSD,
DEFA1, FAM131A, GINS2, ARID1B, SLC25A15, PFKFB2, XKR9, LACTB2, GPR148, RAMP3, NUGGC, ZNF512, MAGEB5, OR52N1, GALNT3, F13A1, EDDM3B, SNRNP70, TPRN, TPSD1, NUCB1, COG5, CNTFR, FMNL2, ARMC1,
ZNF346, UIMC1, CDK5RAP2, DPEP1, AIF1, SCARA3, PCP4, PWP1, UBAP1L, NAIP, ANKRD22, CEP70, CDY2B, ATP1A4, NTM, SERPINA1, TNIP1, HECW1, LPIN1, MYO1F, DEFB116, SAR1B, RHOD, CD3D, CENPQ,
MMUT, ZNF445, LACRT, RAB11FIP5, ITPRIPL2, COBLL1, AURKB, BFSP2, TRIM72, OR7G3, OR2AP1, DCUN1D4, PCDHB16, TNFRSF10C, CYB5R5, MAGEA8, AKR1E2, RNASEH2A, PDIA2, ODF4, TMEM81, OR10P1, KIAA0513, LYST, DDI2,
CELF3, CCDC136, CST11, SH3D19, PALD1, ZNF77, ZNF749, SPTBN5, ZNF724, RFXANK, RNASE7, GPAT4, KCNN4, RAB25, CCL19, GALNTL5, ZNF587, GPX6, RBM20, H2AB2, HTR3A, LRRC15, CDK8, RGS20, FRMPD2,
MFN1, MRRF, SNRPA, OR5F1, SCRN3, CIRSR, REG4, ERICH6B, CA6, CXCL17, FFAR3, BLM, LIMS1, KIF20B, CEP97, ATXN1L, THRAP3, WNT3, WNT9B, SNX2, RNASE3, GPAM, RASGEF1B, TRHDE, DCAF7,
SENP8, NPFFR2, GRM2, RGS8, RARA, HEMK2, ATG7, WDR5B, KCNRG, ITGBL1, RIOK3, CPSF6, DYNLRB1, OR5M9, PLEKHO1, LCE3C, GJA1, CFAP157, SLC22A24, OR1N1, ZNF577, MRPL13, PEX39, SSU72L5, CREB3L2,
SERPINA9, CCDC54, ZSCAN5C, GOLGA8B, RWDD2B, PRKCE, SNRPB2, FANCD2, OR10V1, GPR85, CPSF2, RPS26, SOAT1, PGM2, SPATA31D1, TMEM69, PCDHA4, TPRX2, N4BP3, SLC16A5, ARPIN-AP3S2, SEPTIN14, WDR43, CNKSR1, OR9A2,
DPPA4, EDC4, ALG1L2, ASB17, CROCC2, FANCD2OS, C4B, C4A, MPZ, FBXO8, PLPPR5, RHOJ, DMAP1, ACHE, DUSP9, KRTAP21-1, SPMIP6, P2RX1, FGD3, TMEM52B, PNPLA8, SPMIP9, MPZL1, CABLES1, DNAJC5,
MARK2, PPIAL4E, TAS2R20, PSMC1, FLNA, UBR7, ZNF33A, HBZ, SPAG16, HAS3, PMF1-BGLAP, AKAP17A, ALG10B, PSD3, NT5C1B-RDH14, FBXL15, CCDC91, EVI2A, TLX2, CMC4, PRAMEF2, SIDT1, CEACAM21, OR2A4, TCAF1,
CNFN, DGAT2L6, FKBP3, CRLF2, EVC2, UPK3B, LINGO1, ATPAF1, KLHL6, SMOC1, AQP3, ADORA2A, CFB, COL11A2, STK39, LGALS9C, OTOGL, OR8B8, P2RX4, ZNF485, TSC1, HOXA3, SLC15A2, LIFR, PARP10,
SRY, SEMA4A, DHFR2, UGT3A1, DNAAF3, TREML2, LIMD1, ACYP1, CNPPD1, CADPS, PITRM1, SCAMP2, DDI1, FNDC8, ALDH5A1, GADD45GIP1, EPC2, ANKMY2, CPAMD8, POMZP3, COL20A1, SLC22A6, CBLIF, GSTCD, ZBTB8B,
KLK11, ARFIP1, TNFSF10, KRTAP9-1, SNTN, RNF123, BCAS3, ATAD1, RNF10, CALML5, APOBEC3G, ABCF1, NXF1, CCN6, KCNS2, OR10G2, CYP4F12, RPL31, DGCR6L, IER5, PTRH2, CEP295, MIDEAS, TRIT1, GNGT1,
ATAT1, SPAG6, DNAI7, EEF1A2, ETFRF1, FZD4, GSKIP, ATG2B, PCDH9, RPS13, PPP1R10, RFT1, ZNF157, AZIN1, EPN3, GAPDHS, HS2ST1, SELENOF, ZNF556, FGD2, AKTIP, NFKBIL1, SPMIP11, HLA-DRB1, PPP1R16B,
CMTR2, COX7A2, DNPEP, TRMT10C, GJD4, GPAT3, MPZL3, KBTBD7, ZFP36, HPCAL1, LRRC49, TEX12, NUDT19, RPL22L1, OR51G1, FAM8A1, KIR3DL3, KCTD16, MOG, YIPF5, TTC24, MDP1, RASSF4, CTDSP1, IL1B,
TGIF2, SYN2, PRR33, MSLN, RIN3, SLC25A34, BDH1, LRRC30, PRM3, GOLGA6D, GOLGA6B, ERC2, IL17REL, WHR1, SPNS1, CCNQ, DSE, GALNT17, DMPK, RSL1D1, LRRC8C, MRTFB, SERPINA12, SPMIP5, GRK7,
KCNK18, ZC3H12D, NR4A1, LETMD1, RICTOR, BSND, SLC6A5, PCDHGC5, IFI27L2, CFAP144, RFX2, TGIF1, TAPBPL, ADAM15, SCIMP, XPA, ACADVL, RPS4Y1, ZNF765, CD82, EVPLL, NKAPL, IGFBP2, SLC17A7, ERP27,
DRD5, CAMK2B, KLLN, MLDHR, FGF3, ALKBH8, LRRC55, OPN1SW, SLCO1A2, PRR23B, KRTAP20-3, URI1, ARID4A, UBA7, MAGEB6, LAMA2, METTL23, KBTBD2, TACR3, GLB1L3, FXYD2, MTMR14, SUMO4, ZNF575, PLA2G12A,
KIF6, KPNA1, HMOX1, PSEN1, RHNO1, TGIF2-RAB5IF, CAMK4, ARHGAP9, CLEC4C, PRRX1, ZNF282, GPM6A, ATP5IF1, UBE2L6, IFI35, WFIKKN2, LAMC3, ITGAL, BCL6, USP29, INAFM2, ISX, KRT15, VASN, GSTA3,
OR10W1, ZNF420, BIRC3, PTPN1, NDUFA12, GFOD2, MAGEA4, ENTHD1, MACIR, SUN3, ATG13, IMMP1L, TLR3, MTLN, PAGE3, RNF186, TAS2R19, ZNF823, SLC22A15, PCDHGA5, KRT17, ANGPTL6, APOL5, PERM1, GANAB,
PSTK, CCDC134, CD99L2, SEMA3E, MCHR1, ARK2N, PRADC1, ATF3, POLK, MBIP, FBN1, EPDR1, PADI6, GOLGA8G, TMEM178A, GNA14, FTSJ3, POP5, VPS4B, DEF8, NSFL1C, MC3R, HIP1, TMEM117, EFNA3,
GFM2, NSA2, ZNF80, EREG, LRP1B, PCMTD2, SAC3D1, KNG1, TMEM270, TOR3A, APOH, CDH6, KCNK1, FCRL6, POLR3GL, POLR2J2, POLR2J, DCX, CTDNEP1, SLC25A19, OGDH, IL18BP, SAXO6, LTA, HOOK2,
OR5J2, WNK2, HECA, KRTAP4-4, PZP, TGFBI, KCNAB1, HEPHL1, UTP15, ANKRA2, ARID3A, TTC9, CALN1, OR2V1, PSG5, P2RY10, MYDGF, RSAD2, P2RY1, PPIF, LAMA4, OR10G3, CELA3B, SIRAL2, CD40,
COX4I1, SEC23B, RPN1, PSAPL1, OLFML3, RDH13, ADAMTS13, ZNF626, LTC4S, EXD1, TMEM109, CAPN9, VWA2, IFT88, OPTN, FLNB, ZNF169, ZNF737, MIA, PCM1, LRRC18, PTEN, OR52M1, PHLDB3, PRAMEF6,
TDO2, SUSD4, ALPP, BNIP3L, MFAP5, ZNF793, DISP1, SETD4, HLA-DRB5, PGM1, KRTAP4-9, LOC100996750, DNAJC22, CRYGA, GALNT18, INPP4B, IGSF10, ADAP1, OR5H2, MTX1, MAPK1IP1L, WDFY4, LNP1, TOMM70, FBXL12,
CATIP, MEST, PAQR8, SDSL, GLRB, NDUFAF2, ADAM12, DDX41, PIGR, GDPD3, CMTM1, APOBEC3H, ZNF366, CCR6, LRRC37A2, IFNAR2-IL10RB, CELA3A, SCYGR7, PRSS36, USP17L30, USP17L28, USP17L23, USP17L5, USP17L29, USP17L26,
USP17L27, USP17L24, USP17L25, USP17L15, USP17L13, AKR1C3, DNAJA4, RAD18, TLR1, TLR6, TNFAIP8L2-SCNM1, DDX50, IGF2, CIMIP2A, F2RL2, INKA1, MRGPRD, SNX19, TCN2, PES1, SPMIP4, ANKRD66, MINDY3, EMILIN1, BAG3,
CAPN11, NR1H3, ACD, MUC2, FGF1, MCF2L, TMEM35A, CASP12, ZNF709, NUB1, RTN4R, GLTP, PBXIP1, NIPAL2, WDR26, TTPA, TMEM120B, TMC2, CEMP1, FKBP2, GLOD5, HAPLN1, IRAG2, OOSP1, LILRB1,
KRTAP20-1, POLR1D, AEBP2, GNAT3, RNF216, CHMP1B, CEP192, NCEH1, KCNJ9, GKN1, MYNN, ADAM22, MNDA, ZNG1B, DTX4, CHIC2, CUL4A, GRXCR1, FOXG1, MRPL1, OR10K1, SEPTIN8, KRTAP13-4, OR8K5, ZFX,
CYP2C8, TCHHL1, SULF1, PLPBP, PLSCR1, RNF148, TYW1, NAT9, ACTG2, MMP14, RBM3, MT1HL1, SLC1A4, EFCAB7, EYA3, TMEM106C, TEKT1, PPOX, NIBAN2, SLC6A12, DNAI1, MED7, TAF3, TSPAN33, LRRC61,
MAN2A2, IL23R, WFDC10A, CTSF, PSMD11, EPS15, B3GNT5, NPVF, NDRG3, MARCHF1, ZNF683, BRIP1, NOTCH4, TMEM40, PNPLA1, TRIM2, CCN4, KRTAP13-3, NSG2, PCDHGB6, OR6K6, ARRDC4, SPEM1, XDH, HSD17B4,
IAPP, VIT, TMLHE, ADRA1B, LYRM1, CAPN2, PRAMEF4, SERF1A, SERF1B, MMP8, SGPL1, ATOSA, TPCN2, OR6C3, SLFN11, CCDC13, LTK, CABP1, ST8SIA5, STYX, ZNF511, FRMD4A, DNAJC18, EMP3, H2BC21,
PTCRA, FBLIM1, PPFIBP2, DRC1, DDX24, FABP6, IFI27L1, GPATCH4, FBRS, NGDN, EVX1, TTC31, KCNE4, SPCS1, ACTN1, TET1, PDZK1, TSPYL6, GOPC, AKNA, RANGRF, PDE6G, MMP1, OR1A2, MUC15,
SETD7, TEX29, STING1, ZNF761, PTPRJ, KRTAP23-1, SELENOI, NLRP2, TNP1, TPST1, ATF7IP2, SMYD1, PYCR1, ARMCX5, FOXE3, RORC, CNKSR3, GRAMD1C, SLC67A1, KLK9, CCNJL, VGLL4, KRT86, TINF2, KCNG4,
METTL8, TPGS1, LRCOL1, GNMT, SLC6A4, KCNG2, CEACAM8, LRGUK, ZNF654, RGPD1, PRMT5, PLA2G4D, GOLT1B, RECQL, SYS1, FAM174C, KMT2E, C1QTNF8, CLRN1, BTNL3, CHODL, STUB1, CCL2, EFEMP2, TMEM150B,
ANKZF1, ATG9A, GAL3ST1, SMOX, PANK3, HPS5, CLEC12B, VPS35L, EVI5, ZC3H12A, H2AC1, GMEB2, LIX1, MARVELD2, OR6T1, ZNF800, ZNF274, ZNRF4, CD48, MORN4, BUB1B-PAK6, OR10K2, KIF5A, PCDHA2, LILRA6,
STAC3, PRDM11, MROH9, RBM18, PDPK1, PTPN23, MOB2, ANXA2, BNIP5, BNIPL, CLDN4, TJP2, ULBP3, MROH5, MSRA, CCNDBP1, GNB5, THRB, CHCHD5, FPGT-TNNI3K, LY6E, KIF3B, MAP1LC3C, RILPL2, RAMACL,
MRPS24, PUS3, ATG16L1, CD69, OR11G2, NDUFB9, CHD4, SLC9C2, LCN8, DMD, PTGDR2, PDE11A, OR7A10, MBL2, HRH2, SERPINB12, MYO7A, PPM1L, HOOK3, SEC14L3, CNTF, GCLC, CST2, MSL2, PANO1,
SH3PXD2A, KYAT1, RBBP6, PRXL2C, SMPD1, NCOA1, CXCR2, BTBD10, IFT70A, SPATA20, CACNA1A, EVA1A, NFAM1, SLC25A4, MRPL49, FAU, F2RL3, DHRS7C, ISOC1, CDKN2B, PCDHGA8, GTF2H1, PCDHGA2, XIRP1, CLTC,
ZFPM2, HBD, SRSF11, LRRC40, CCDC200, LITAFD, HIF1AN, ZNF429, IGF1, FAM110D, C8B, ZNF490, PLIN4, PCARE, UNK, PYROXD1, DHDDS, PRCP, NGFR, GOLGA1, RNF7, TSPEAR, CDRT15L2, SERINC2, APLP2,
RCC1, SLC5A4, FGFRL1, UBE2Z, FRG2C, IL33R, IL18R1, ERICH5, CABCOCO1, WASH8P, GCGR, OR2F2, KRTAP3-1, ZNF474, ZNF475, PBX1, CTSA, NXPE3, TEDDM1, ZNF418, CES2, CIAO2B, ODF1, WDR7, TM7SF2,
TM4SF5, UPP1, MTCH2, NSD2, RNASE1, NSG1, ZFP36L1, ANKRD39, ANKRD23, UBE4B, MCM7, ZNF738, LIN28B, ATP6V1E1, KDM4C, ETFBKMT, OR10T2, LARP4, PGAM4, KLHDC10, KLHDC2, DEFB4B, PROK1, SCPPPQ1, HMGB4,
KRTAP13-1, LMTK2, GET1, LDHC, PLS1, PHF8, TERF1, CATSPERG, CD40LG, CCR1, ZNF625, FAM180B, DCLK1, TM4SF4, GPS1, RPS7, DYNLT3, HSPB8, PDE1C, PTCHD4, FAM81B, FSCB, OR2A7, TIMM10, PPFIA4,
KRT39, ZNF699, PRR13, GDAP1L1, GDPD2, NUP210L, MPHOSPH9, MPPED1, CA14, RASSF6, OR8S1, KLF2, TMEM82, SCYGR6, TXLNA, BAG6, FARSB, CD2BP2, DEFB1, TSPO2, METTL26, STK11IP, GNL3L, HPS1, ZBTB35,
SLFN5, PRAMEF1, KLF7, TOP3B, DDX60L, SPIB, PTN, ITGB1, GFRAL, TGFBR3L, OR51E1, FLACC1, CFAP54, CD80, DDX18, FCGR1A, GLP2R, GSG1L2, SP8, ANKRD26, KRTAP19-6, AP2M1, DDTL, RALGAPA2, MPV17,
SCYGR2, SRRM3, LYPD5, SERPINB9, SNPH, ELK4, IFNA21, NANOGNB, ZFYVE27, CAPNS2, SPINK1, MYL11, BCO2, NPRL2, TOB1, CYB561D2, SSR4, RUSF1, DHX36, ZNF367, FUT9, SRMS, GNAI3, TLX1, TOP2A,
POLR2H, CDH8, SH2D1A, HSD17B3, RBAK-RBAKDN, MDM4, CDY1, LCT, TBC1D17, HNF1B, ERLIN2, NELL2, IMPA1, SYTL1, PSKH1, GGCT, MTMR6, PNOC, TRIM28, NMRK2, KLHL36, VPS72, SMIM47, VMA21, VBP1,
TYROBP, PRSS58, TSSK2, MAS1L, COG6, PPP2CB, TRIM39, CFHR4, HSPB3, TEX261, SMIM29, TRIP11, ICOS, HIPK1, KCTD14, H2BC5, GK, CXCL14, SOX12, BOLL, RETN, HHATL, GRID2, SYT10, RIOX2,
XCR1, ZKSCAN1, MAB21L4, NDUFV1, PLEKHH2, SEC14L5, CUZD1, ZNF17, STON2, RBM5, SCYGR1, FAM161B, ZC3H7A, SSTR1, NAGK, OR10H3, KCNA7, PKN2, DUS4L-BCAP29, DYM, ZRSR2, CDY2A, XIRP2, LEAP2, NPIPB15,
CIDEC, ATP6V1B1, CCSER2, PCP2, NTS, WDR73, CD300LB, LRRC10, LKAAEAR1, TTK, RANBP17, FUT3, LRP5, OR1S2, CCT2, DEFB118, TRIM64B, MAP3K20, PITHD1, EDEM2, SRL, CCDC146, CWF19L1, TLK2, ADH1C,
PTPRF, NPC1L1, ACOD1, MRPS7, LYZL2, RPE, ABCC12, SLC44A5, EPS8L2, CD86, OASL, OR10X1, SZT2, MED8, TCAP, TMC3, PRB3, ZNF888, MCM9, BRDT, KBTBD3, KRTAP1-1, CYP7A1, SYTL5, SYNRG,
FGFBP2, TP53I13, RPL37, ZNF44, NOBOX, AGAP5, EPB41, CLPTM1, ATP1A2, PTTG2, CCDC148, PKP4, RUSC1, ADCYAP1, PTPMT1, NDUFS3, MUC12, MILR1, PLEKHF2, MPP2, CEACAM18, FSIP1, TOP1, CYBB, APOA4,
OR10R2, ALG8, MS4A8, VAMP1, CALCB, KIRREL1, CYB5R4, CTAGE9, CTAGE6, UBC, PLS3, PPEF2, ZNF112, ATXN3L, SERPINB8, LDAF1, RNF14, MYOCD, P2RY14, DGKZ, PITX2, FSHR, NCAPH, ABHD17C, MAGI1,
CDH5, FETUB, ANKRD33B, LRRC28, TTC23, CHAF1A, TRIM63, TMEM89, RAD52, ERC1, SPATA31E1, DOCK2, GPRASP1, LOC102724652, KCNE1, SLAMF8, MYH16, CHSY3, HYLS1, SLC18A2, GALT, IQCK, PAQR5, VRTN, ABCD4,
BOLA3, FBXO47, CENPI, BCL11B, TMX1, SMIM33, RAB3IP, OR5AN1, TLR5, ARHGEF37, SFTPA2, ZNF892, GGTLC2, ZSCAN30, ATOH1, ZNHIT2, CTAGE15, CST5, DAZ2, DAZ4, P3H2, PLXNC1, GCNA, MRPS14, GTF3C6,
RPRD2, VPS45, GPHB5, PPP1R3A, FBXO21, SSU72L3, XAGE1A, ABHD1, KRI1, DBI, SELENOV, TAS1R2, TCEAL9, POU1F1, PCNX1, UBN1, ECM2, STEEP1, DNAJB8, FAM47E-STBD1, CLIP2, OR2T5, GFPT1, CROCC, MATN2,
SSU72L6, SQOR, POLR2D, ASB5, NBEA, SCAF1, CCDC60, LHFPL1, SMARCD1, ANKRD2, APOL3, SPRR2D, TSPAN31, STRIT1, PTGES3L-AARSD1, PTGES3L, RUNDC1, SEC61G, GGT5, PRKCA, OS9, CHEK2, MAIP1, RBCK1, KIAA1143,
CUL2, DYNLL2, MTCH1, UCN, OR1M1, CDPF1, LGALS14, PRB2, MIPEP, MCU, NLGN4Y, ZBTB47, OXCT1, AP1M1, CARD16, SLC41A3, CC2D1B, FAM9A, MSH5, ZFYVE26, TTC36, CMTM7, CDCA3, FIGLA, MYH7,
KRTAP1-3, ABCA4, NUTM2D, NUTM2B, NUTM2A, CCR3, FBXO22, TTYH1, CH25H, VPS28, BTBD16, KLC4, CDK16, BBS2, CPHXL, KCNJ13, SLC45A2, AKIRIN1, EIF2B3, RCAN2, VTA1, THUMPD1, TUBA3E, MAOA, KRT4,
CUEDC1, CYP2C19, PPM1H, LEMD3, ZNF98, FPR3, OR11H7, TTC5, NUBP2, GPC6, SMIM19, IVL, MS4A2, DNAJB13, NQO2, OR8K3, MS4A5, CMKLR1, COQ8B, H4C7, IQCC, CES1, FBXW10B, OR7A17, USP43,
PRPSAP2, TRIOBP, LURAP1L, ATAD3B, MFSD1, GARIN3, OR6Y1, PLEKHA5, SH2D1B, HPGD, CCDC70, CA1, TFR2, UBE2D1, TGM3, SLC25A51, SSH2, UBE2U, TFF1, LAMP5, CNDP2, PCDHA12, ARMC2, TAS2R13, GUCY2F,
LY6G6F, GAD1, CHRM2, USP30, PCDHB7, CEBPZOS, CLDN5, CIB3, ZXDB, USH2A, CREB3L1, TMEM31, SLC17A9, BPIFA2, TMED4, MESD, WFDC5, SNRPG, OR10AD1, DMTF1, GUCY2C, PPP1R11, RNF31, FABP1, SFTPA1,
C1QTNF3, MORC1, BMP10, MPP7, CFTR, PYY, NAGS, PSMB4, TTI2, SLC24A5, PHACTR1, KRTAP19-1, RBM10, CNOT10, STAMBPL1, TMPRSS2, DSCAM, CAP1, MAPRE2, ZNF396, DNASE2B, STRIP2, R3HCC1, CCL18, FCSK,
ETFA, CST8, RNASE8, PRSS3, PPWD1, LCE1E, APPL2, ZNF117, EXOSC8, ULBP1, KLK1, RDH16, WDR75, CEACAM19, DNMT3L, STX3, SCGB1D1, EIF6, CD2, SLC27A3, TMEM60, MYO16, FGF10, ARFGAP3, USP25,
LAYN, PPIH, CDCA5, ZFPL1, SULT1A3, PRR22, MTX3, OR5B2, OR4D6, FGF7, FDX1, SERPINA6, NACC1, OR51E2, OR51C1, SPINK13, ASIC3, CNEP1R1, CPNE2, ARHGAP31, ZNF589, CSNK2A2IP, CREBRF, CLDN34, SPICP3,
ZFYVE19, ZNF844, NANOS3, LMAN2, GCH1, TTPAL, TRIM6-TRIM34, CCDC174, TNS1, SLPI, ITGA3, IPO4, CDY1B, AGAP6, TIPIN, ITM2C, QARS1, PSORS1C1, NDUFB2, EHD2, TOR1B, RNF185, COQ6, TSHZ1, CORO1A,
DDA1, GET3, STT3A, C1QTNF1, HEYL, EMCN, GGT6, OR2G2, GAPDH, ANKRD12, SPDYE13, PECAM1, OLAH, CD22, A2ML1, GASK1A, GGNBP2, TNFRSF6B, KIRREL3, ATP5MGL, PCCB, ZNF664, IL25, GNA12, DDX56,
MS4A7, MS4A14, TRIM49D2, DLC1, EPHX4, OPN3, MKRN3, ESD, GPSM2, CLRN3, SPTA1, EXOSC5, ZNF276, CAMKMT, PREPL, BPIFB2, ALDH2, GPR87, CCDC85A, TENT2, P2RX7, GTSF1L, RBM44, SLC25A43, USP45,
MYO3A, PEMT, CD200R1L, ZNF805, RANBP2, CCDC18, TSPAN10, ZNF467, USP17L7, BEST2, GON7, ZP2, AMT, TMEM108, AHSG, ZNF883, GBE1, GUCA1B, GFRA3, PI16, RND1, RGS22, GABRB3, CEP44, BCL2L13
